# Trps1 (transcriptional repressor GATA binding 1)

Organism: Mus musculus
Source: TFLink, small- and large-scale evidence

Targets (5):
- Bglap (bone gamma carboxyglutamate protein)
- Dspp (dentin sialophosphoprotein)
- Runx1 (runt related transcription factor 1)
- Runx2 (runt related transcription factor 2)
- Stat3 (signal transducer and activator of transcription 3)
